cellular response to alkaloid
Danio rerio, Gene Ontology annotations

Any process that results in a change in state or activity of a cell (in terms of movement, secretion, enzyme production, gene expression, etc.) as a result of an alkaloid stimulus. Alkaloids are a large group of nitrogenous substances found in naturally in plants, many of which have extracts that are pharmacologically active.

Identifier: GO:0071312
Parent terms: is a response to alkaloid; is a cellular response to nitrogen compound
Child terms with annotated genes: cellular response to isoquinoline alkaloid (1)
Aspect: biological process
Evidence codes: IBA biological aspect of ancestor

Genes annotated directly (1):
- ppp1r1b (protein phosphatase 1, regulatory (inhibitor) subunit 1B): involved in, IBA

Further genes annotated to more specific terms (1):
- oprm1 (opioid receptor, mu 1)
